Organism: Homo sapiens
Source: MSigDB 2026.2.Hs, Human Phenotype Ontology

Members (252):
ABCC8 ABCC9 ABCD1 ABHD12 ACTA1 ADAMTS15 ADAT3 ADSS1 ALAD ALDH3A2 ALG14 ALG2 ALS2 AMER1 ANKLE2 ANO5 APC2 ATP13A2 ATP5F1D ATP6V1E1 BAG3 BCAS3 BCOR BICD2 BIN1
BRF1 C18orf32 C19orf12 CACHD1 CAPN3 CAV1 CCN2 CCR6 CHRNB1 CHRNG CNTNAP1 COG8 COL12A1 COL25A1 COL2A1 COL6A1 COL6A2 COL6A3 COL7A1 CPT2 CRPPA CTDP1 CTSC DAG1 DDHD2
DDR2 DHX16 DMD DNM2 DONSON DPAGT1 DPM1 DSP DST DYRK1A EIF5A EMD EPG5 ERCC1 ERCC4 ERCC6 ERCC8 ERGIC1 ERLIN1 ERLIN2 ESCO2 F8 FBN1 FBN2 FDFT1
FEM1B FGFR3 FHL1 FIG4 FILIP1 FKBP10 FKRP FKTN FLNA FUS GARS1 GCK GFM2 GFPT1 GJB1 GJB2 GJB6 GLI3 GMPPB GNB2 GNE GNPAT GNPTAB GNS HACD1
HINT1 HLA-DRB1 HNRNPA2B1 HRAS HS2ST1 HSPB8 HSPG2 INPP4A INS IPO8 IRF5 ITGA7 JAG2 JPH1 JUP KAT6B KCNJ11 KCNK9 KIAA0319L KLC4 KLHL9 KY LARGE1 LBR LGI4
LIFR LMBRD2 LMNA LMX1B MAP3K20 MAP3K7 MARS1 MAU2 MEGF10 MEGF8 MMP1 MMP2 MT-TE MTMR14 MUSK MYBPC1 MYH3 MYL1 MYL11 MYL2 MYO9A MYOT NALCN NEB NEDD4L
NFATC2 NGLY1 NOD2 NSD1 NSUN2 NT5C2 OPA1 ORAI1 PDX1 PHF6 PI4KA PIEZO2 PIGA PIGN PIGY PIK3R2 PLAAT3 PLEC PLOD2 PNPT1 POMT1 PPFIA3 PPP2R5D PRG4 PSAT1
PSMB8 PSTPIP1 PTDSS1 PTH1R PTRH2 PYROXD1 REEP1 RMRP RNU4ATAC RPL10 RTTN RYR1 SCARF2 SCN4A SCYL2 SDHA SDHAF1 SDHB SDHD SELENON SGCA SGCG SIGMAR1 SIK3 SLC10A7
SLC12A6 SLC18A3 SLC1A4 SLC25A19 SLC25A4 SLC25A46 SLC26A2 SLC29A3 SLC39A14 SLC39A8 SLC4A10 SLC6A1 SLC6A11 SLC6A9 SNAP25 SORD SPEG SPG11 SPTAN1 SPTBN4 SPTLC1 SPTLC2 SRD5A3 STAT3 SVIL
SYNE1 SYNE2 SYT2 TAF4 TARDBP TBC1D2B TELO2 TGFB2 TGFB3 THOC2 TMEM43 TNNT1 TOR1AIP1 TPM2 TPM3 TRIM2 TRMT2B TRPV4 TTN UBA1 UBQLN2 UFC1 UNC80 VARS1 WDR26
ZBTB20 ZC4H2

Gene set: HP_LOWER_LIMB_JOINT_CONTRACTURE
Lower-limb joint contracture. A limitation in the passive range of motion of a joint of the lower limb resulting from loss of elasticity in the periarticular tissues owing to structural changes of non-bony tissues, such as muscles, tendons, ligaments, joint capsules or skin. []
Exact source: HP:0005750
